# Urologic Neoplasms

Organism: Homo sapiens
Source: Enrichr library GeDiPNet 2023
Set type: genes associated with a disease
Resource: http://gedipnet.bicnirrh.res.in/

Genes (22):
- MLH3 (mutL homolog 3)
- VEGFA (vascular endothelial growth factor A)
- FHIT (fragile histidine triad diadenosine triphosphatase)
- PMS2 (PMS1 homolog 2, mismatch repair system component)
- TP53 (tumor protein p53)
- BMPR1A (bone morphogenetic protein receptor type 1A)
- WWOX (WW domain containing oxidoreductase)
- MSH6 (mutS homolog 6)
- MSH2 (mutS homolog 2)
- ATR (ATR checkpoint kinase)
- KRAS (KRas proto-oncogene, GTPase)
- FAN1 (FANCD2 and FANCI associated nuclease 1)
- CCND1 (cyclin D1)
- SULT1A1 (sulfotransferase family 1A member 1)
- PMS1 (PMS1 homolog 1, mismatch repair system component)
- TGFBR2 (transforming growth factor beta receptor 2)
- MLH1 (mutL homolog 1)
- EPCAM (epithelial cell adhesion molecule)
- RPS20 (ribosomal protein S20)
- OGG1 (8-oxoguanine DNA glycosylase)
- PIK3CA (phosphatidylinositol-4,5-bisphosphate 3-kinase catalytic subunit alpha)
- SEMA4A (semaphorin 4A)
